gynecomastia
Xenopus tropicalis, Alliance of Genome Resources disease annotations

A disorder of sexual development that is characterized by enlargement or swelling of male breast tissue resulting from elevated male estrogen levels or imbalanced estrogen and testosterone levels.

Identifier: DOID:12698
Synonyms: Adolescent Gynecomastia; Male Breast Enlargement
Parent terms: is a disorder of sexual development; is a breast disease
Child terms with annotated genes: Wilson-Turner syndrome (2); aromatase excess syndrome (1); 17-beta hydroxysteroid dehydrogenase 3 deficiency (2)
Evidence codes: IEA electronic annotation

Associated genes (4):
- hsd17b3 (hydroxysteroid (17-beta) dehydrogenase 3): implicated via orthology, IEA based on IFA38 (Sce)
- XB5863530 (estradiol 17-beta-dehydrogenase 12-B-like): implicated via orthology, IEA based on IFA38 (Sce)
- hsd17b12 (hydroxysteroid (17-beta) dehydrogenase 12): implicated via orthology, IEA based on IFA38 (Sce)
- hsdl1 (hydroxysteroid dehydrogenase like 1): implicated via orthology, IEA based on IFA38 (Sce)

Further genes annotated to more specific terms (4):
cyp19a1, hdac8, hsd17b4, las1l
